# 3-Methylthiofentanyl Action Pathway

Organism: Mus musculus
Source: PathWhiz, Enrichment Map gene sets
Note: members projected from human orthologs

Genes (25):
Adra1a, Atp1a1, Atp1a2, Atp1a3, Atp1b1, Atp1b2, Atp1b3, Cacna1a, Cacna2d2, Cacnb1, Chrna4, Chrnb2, Drd1, Grin1, Grin2a, Htr1a, Kcnd2, Oprm1, Pcsk2, Pomc, Scn10a, Scn1b, Slc6a2, Slc6a3, Slc6a4

Identifier: PW000656
